Gene set: ataxia telangiectasia
Species: Homo sapiens
Database: Harmonizome dataset DISEASES Text-mining Gene-Disease Association Evidence Scores
Description: OMIM mapping confirmed by DO. [SN]. (Human Disease Ontology, DOID_12704)
Set type: disease
Association: gene-disease associations from automated text-mining of biomedical literature
Measurement: association by text-mining

Genes (244):
ATM, MRE11, RAD50, PRKDC, TP53, CHEK1, H2AX, NBN, ATR, BRCA1, RPA2, APTX, TRIM29, AFP, SETX, NPAT, TCL1A, TTPA, CD79A, CMC4, CDKN1A, BRCA2, GADD45A, RNF168, CUL5,
SACS, ATMIN, LIG4, VPS9D1, RAD51, TRAC, LIG1, TOP1, CDC25C, TOPBP1, CDC25A, GPR132, MTCP1, VSTM2B, XRCC6, ZNF536, RAD52, MDM2, HINFP, SRSF1, FANCD2, H2AC7, H2AC14, AP2B1, H2AZ2,
H2AB2, H2AB1, MACROH2A2, H2AJ, H2AC12, H2AC17, H2AC4, H2AC8, IGHG2, GRIA4, H2AC11, KAT5, IRS2, UBA6, DEK, MACROH2A1, CD40LG, IARS1, XRCC4, PRP4K, WRN, TLK1, SPINK2, GRIA2, MAP4K5,
STK4, NBEAL1, MDC1, PIK3R5, ABI2, PRKD3, DCLRE1C, PLK4, NFKBIA, SF3B2, DMAP1, CD4, PARP1, KIF20B, XPC, HDAC4, DAP3, XPA, JUN, KCNH3, SPHAR, POP4, RPS15A, ULBP1, JMY,
POLA1, CDC7, IRS1, ETS1, TERF1, XRCC5, CARMIL1, PSMC3, MYO9A, HTR1E, UNG, H4C6, H4C12, H4C3, H4C2, H4C4, H4C9, H4C5, H4C8, H4C15, H4C1, H4C11, H4C14, H4C13, H4C16,
RPA1, CHEK2, MARK2, UBA2, COQ8A, ACAT1, FKBP1A, AICDA, TDP1, SYPL1, ATRIP, PSMC1, WNK2, THY1, DBF4, CASP3, CCNB1, SOD2, DDX10, CD3E, PLEKHF1, JPH4, CDK1, TCL1B, ATCAY,
CDK2, MAPK14, BLM, RPS6KB1, XRCC1, BAZ1B, JAML, AVEN, DYRK1A, RAD54B, NOVA1, HUS1, DHFR, RIPK4, TRIO, SLC38A4, RAD23A, PNKP, TOP3A, CLSPN, UQCRFS1, HPRT1, SUN1, EIF4EBP1, STRAP,
MLH1, RNF8, SMG1, IGF1R, ERCC5, DRD2, LYPD1, POLG, DIAPH2, ISG15, CAT, DARS2, STN1, AKT1, SLC7A4, ULBP3, CDC45, CBX3, SNRNP200, CDKN2A, NUAK1, MAP2K4, MMP3, MST1R, DUSP10,
ITCH, IKBKG, BRAP, CRLF1, ZFYVE26, MYB, HIPK2, RECQL4, LMNB1, POLE, CACNA1A, RFC5, SESN2, WEE1, DNASE2, MCM4, HMOX2, EP400, SP1, GZMH, BBS10, BAX, KLRK1, NCAM1, NPTX2,
POLD1, MCAT, FAS, RAD17, UBA1, MEF2D, APRT, CHKA, IGF1, STK11, UBE2N, E2F1, COIL, REV3L, MGST1, STMN2, TSC22D3, MT-ATP8, MELK
